Organism: Homo sapiens
Source: Harmonizome dataset HMDB Metabolites of Enzymes
Set type: metabolite
Association: protein-metabolite associations by manual literature curation
Measurement: association by literature curation

Genes (34):
- APOA1 (apolipoprotein A1)
- APOA4 (apolipoprotein A4)
- APOA5 (apolipoprotein A5)
- APOB (apolipoprotein B)
- APOC3 (apolipoprotein C3)
- APOE (apolipoprotein E)
- CD36 (CD36 molecule (CD36 blood group))
- CEL (carboxyl ester lipase)
- CES1 (carboxylesterase 1)
- CETP (cholesteryl ester transfer protein)
- CPT1A (carnitine palmitoyltransferase 1A)
- CPT1B (carnitine palmitoyltransferase 1B)
- CPT2 (carnitine palmitoyltransferase 2)
- DGAT1 (diacylglycerol O-acyltransferase 1)
- DGAT2 (diacylglycerol O-acyltransferase 2)
- LIPA (lipase A, lysosomal acid type)
- LIPC (lipase C, hepatic type)
- LIPE (lipase E, hormone sensitive type)
- LIPF (lipase F, gastric type)
- LIPG (lipase G, endothelial type)
- LPL (lipoprotein lipase)
- MGLL (monoglyceride lipase)
- MOGAT1 (monoacylglycerol O-acyltransferase 1)
- MOGAT2 (monoacylglycerol O-acyltransferase 2)
- MOGAT3 (monoacylglycerol O-acyltransferase 3)
- MTTP (microsomal triglyceride transfer protein)
- P4HB (prolyl 4-hydroxylase subunit beta)
- PLB1 (phospholipase B1)
- PNLIP (pancreatic lipase)
- PNLIPRP1 (pancreatic lipase related protein 1)
- PNLIPRP2 (pancreatic lipase related protein 2 (gene/pseudogene))
- PNPLA3 (patatin like domain 3, 1-acylglycerol-3-phosphate O-acyltransferase)
- PNPLA4 (patatin like domain 4, phospholipase and triacylglycerol lipase)
- SLC27A1 (solute carrier family 27 member 1)

Set: TG(18:1(9Z)/22:6(4Z,7Z,10Z,13Z,16Z,19Z)/22:5(4Z,7Z,10Z,13Z,16Z))
Link: http://www.hmdb.ca/metabolites/HMDB50273
